Relations of Homo sapiens PSIP1 in curated interaction databases, through Pathway Commons

PSIP1 interacts with ABCE1 (BioGRID) [PMID 25659154]; ACE2 (BioGRID) [PMID 36057605]; AGR2 (BioGRID) [PMID 30575818]; APEX1 (BioGRID) [PMID 34079125]; ASH2L (DIP/BioGRID) [PMID 23508102, 23995757, 35831314]; BANF1 (BioGRID) [PMID 19759913]; BIRC3 (BioGRID) [PMID 30948266]; BRD2 (BioGRID) [PMID 30554943]; BRD3 (BioGRID) [PMID 30554943]; BRD4 (BioGRID) [PMID 30554943, 31239290, 32416067, 35987950]; BRDT (BioGRID) [PMID 30554943]; CASP3 (HPRD) [PMID 12181742]; CASP7 (HPRD) [PMID 12181742]; CAST (BioGRID) [PMID 22939629]; CBX1 (BioGRID) [PMID 35271311]; CBX3 (BioGRID) [PMID 34079125]; CCDC117 (BioGRID) [PMID 35831314]; CD2AP (BioGRID) [PMID 23508102]; CDC42 (BioGRID) [PMID 31478661]; CDC7 (BioGRID) [PMID 23508102]; CDCA7L (BioGRID) [PMID 23508102, 27013196]; CENPA (BioGRID) [PMID 34079125]; CHD3 (BioGRID) [PMID 28977666]; CHD4 (BioGRID) [PMID 28977666]; CIT (BioGRID) [PMID 31586073].
PSIP1 interacts with CSNK2A1 (IntAct/BioGRID) [PMID 22113938]; CUL7 (BioGRID) [PMID 24711643]; DBF4 (BioGRID) [PMID 23508102]; DCPS (BioGRID) [PMID 29478914]; DDA1 (BioGRID) [PMID 37689310]; DDRGK1 (BioGRID) [PMID 32807901]; DNAJC9 (BioGRID) [PMID 33957083]; DOT1L (BioGRID) [PMID 35850772]; DPY30 (DIP/BioGRID) [PMID 23508102, 23995757]; DUSP23 (BioGRID) [PMID 28675297]; EFTUD2 (BioGRID) [PMID 28515276]; EIF3E (IntAct/BioGRID) [PMID 26496610]; EIF4A3 (BioGRID) [PMID 22939629]; EP300 (BioGRID) [PMID 33742100]; ESR1 (IntAct/BioGRID) [PMID 21182205]; ESR2 (BioGRID) [PMID 29509190]; EWSR1 (BioGRID) [PMID 24999758]; EXOSC4 (BioGRID) [PMID 22939629]; EXOSC5 (BioGRID) [PMID 22939629]; EYA3 (BioGRID) [PMID 28675297]; EZH2 (BioGRID) [PMID 27634302]; FAM114A2 (BioGRID) [PMID 35831314]; FANCD2 (BioGRID) [PMID 31180492]; FBP1 (BioGRID) [PMID 32041737]; FBXW7 (BioGRID/HPRD) [PMID 16169070].
PSIP1 interacts with FOXA1 (BioGRID) [PMID 27926873, 30572598]; FOXE1 (IntAct/BioGRID) [PMID 25609649]; FOXK2 (IntAct/BioGRID) [PMID 25609649]; FTSJ3 (BioGRID) [PMID 22939629]; GATA4 (BioGRID) [PMID 35182466]; GDF5 (IntAct/BioGRID) [PMID 30021884]; H2AZ1 (BioGRID) [PMID 35271311]; H2BC10 (BioGRID) [PMID 34079125]; H2BC21 (BioGRID) [PMID 35271311]; H2BC4 (BioGRID) [PMID 34079125]; H2BC6 (BioGRID) [PMID 34079125]; H2BC7 (BioGRID) [PMID 34079125]; H2BC8 (BioGRID) [PMID 34079125]; H3-3A (BioGRID) [PMID 36089195]; H3-3B (BioGRID) [PMID 36089195]; H3C1 (IntAct/BioGRID) [PMID 9865721, 26912663, 29568061, 34079125]; H3C10 (IntAct/BioGRID) [PMID 9865721, 26912663, 29568061, 34079125]; H3C11 (IntAct/BioGRID) [PMID 9865721, 26912663, 29568061, 34079125]; H3C12 (IntAct/BioGRID) [PMID 9865721, 26912663, 29568061, 34079125]; H3C2 (IntAct/BioGRID) [PMID 9865721, 26912663, 29568061, 34079125]; H3C3 (IntAct/BioGRID) [PMID 9865721, 26912663, 29568061, 34079125]; H3C4 (IntAct/BioGRID) [PMID 9865721, 26912663, 29568061, 34079125]; H3C6 (IntAct/BioGRID) [PMID 9865721, 26912663, 29568061, 34079125]; H3C7 (IntAct/BioGRID) [PMID 9865721, 26912663, 29568061, 34079125]; H3C8 (IntAct/BioGRID) [PMID 9865721, 26912663, 29568061, 34079125].
PSIP1 interacts with H4C1 (BioGRID) [PMID 30804502]; H4C11 (BioGRID) [PMID 30804502]; H4C12 (BioGRID) [PMID 30804502]; H4C13 (BioGRID) [PMID 30804502]; H4C14 (BioGRID) [PMID 30804502]; H4C15 (BioGRID) [PMID 30804502]; H4C16 (BioGRID) [PMID 30804502]; H4C2 (BioGRID) [PMID 30804502]; H4C3 (BioGRID) [PMID 30804502]; H4C4 (BioGRID) [PMID 30804502]; H4C5 (BioGRID) [PMID 30804502]; H4C6 (BioGRID) [PMID 30804502]; H4C8 (BioGRID) [PMID 30804502]; H4C9 (BioGRID) [PMID 30804502]; HABP4 (BioGRID) [PMID 28695742]; HBS1L (BioGRID) [PMID 35831314]; HCFC1 (DIP/BioGRID/HPRD) [PMID 9822615, 23995757, 35831314]; HCFC2 (BioGRID) [PMID 23508102]; HDGF (IntAct/BioGRID) [PMID 21907836]; HDGFL2 (BioGRID) [PMID 33961781]; HDLBP (BioGRID) [PMID 36244648]; HMGA1 (IntAct/BioGRID) [PMID 18850631, 35271311]; HMGA2 (BioGRID) [PMID 18850631, 36835656]; HMGN1 (BioGRID) [PMID 24981860]; HNRNPF (DIP) [PMID 23995757].
PSIP1 interacts with HNRNPK (BioGRID) [PMID 35831314]; HSPA8 (IntAct/BioGRID) [PMID 30021884]; IGHMBP2 (IntAct/BioGRID) [PMID 30021884]; IKZF1 (BioGRID) [PMID 35583604]; IKZF3 (BioGRID) [PMID 35583604]; JUN (IntAct) [PMID 25609649]; KAT5 (BioGRID) [PMID 9865721]; KHSRP (DIP) [PMID 23995757]; KIF14 (BioGRID) [PMID 31586073]; KIF20A (BioGRID) [PMID 31586073]; KMT2A (IntAct/DIP/BioGRID) [PMID 18598942, 22327296, 23508102]; KMT2B (IntAct/DIP/BioGRID) [PMID 23508102, 23995757]; KPNA1 (BioGRID) [PMID 23508102]; LDHB (BioGRID) [PMID 23508102]; LMNA (IntAct/BioGRID) [PMID 29568061, 34079125]; LTN1 (BioGRID) [PMID 35831314]; MACROH2A1 (BioGRID) [PMID 24981860]; MAP1B (DIP) [PMID 23995757]; MAPK6 (IntAct/BioGRID) [PMID 21900206]; MAPT (IntAct) [PMID 35063084]; MECOM (BioGRID) [PMID 30462309]; MEN1 (IntAct/DIP/BioGRID) [PMID 18598942, 22327296, 23508102, 23995757, 35831314, 35850772]; METTL14 (IntAct/BioGRID) [PMID 29507755]; METTL3 (BioGRID) [PMID 35831314]; MTDH (BioGRID) [PMID 22199357].
PSIP1 interacts with MTMR2 (BioGRID) [PMID 28675297]; MYC (BioGRID) [PMID 35013218]; MYCN (BioGRID) [PMID 35013218]; NAA40 (BioGRID) [PMID 33916271]; NBR1 (BioGRID) [PMID 33226137]; NCSTN (BioGRID) [PMID 22939629]; NEDD4 (IntAct/BioGRID) [PMID 24981860]; NPM1 (IntAct/BioGRID) [PMID 26496610]; NUCKS1 (BioGRID) [PMID 35271311]; NUMA1 (BioGRID) [PMID 35271311]; NUP43 (BioGRID) [PMID 37689310]; OBSL1 (BioGRID) [PMID 24711643]; OGT (BioGRID) [PMID 32994395, 35831314]; OTUB1 (BioGRID) [PMID 35831314]; PARP1 (BioGRID) [PMID 34079125, 35271311]; PLEKHA4 (BioGRID) [PMID 31091453]; POGZ (BioGRID) [PMID 23508102]; POLDIP3 (BioGRID) [PMID 24981860]; POU5F1 (BioGRID) [PMID 26687479]; PPP1R13B (IntAct/BioGRID) [PMID 30021884]; PPP2R1A (BioGRID) [PMID 23443559]; PRC1 (BioGRID) [PMID 31586073]; PRDM16 (BioGRID) [PMID 30462309]; PRKN (BioGRID) [PMID 35256949]; PTMS (BioGRID) [PMID 24981860].
PSIP1 interacts with QRICH2 (DIP) [PMID 23995757]; RAF1 (BioGRID) [PMID 36244648]; RARA (BioGRID) [PMID 26496610]; RBBP5 (DIP/BioGRID) [PMID 23508102, 23995757, 35831314]; RBBP8 (IntAct/DIP) [PMID 22773103]; RBM39 (BioGRID) [PMID 28302793]; RBPJ (IntAct/BioGRID) [PMID 25609649]; REST (BioGRID) [PMID 27976729]; RHOA (BioGRID) [PMID 31871319]; RHOBTB1 (BioGRID) [PMID 31871319]; RHOC (BioGRID) [PMID 31871319]; RNF123 (BioGRID) [PMID 29676528]; RNF4 (BioGRID) [PMID 29180619]; RPA1 (BioGRID) [PMID 24332808]; RPA2 (BioGRID) [PMID 24332808]; RPA3 (BioGRID) [PMID 24332808]; RPL10 (IntAct/BioGRID) [PMID 26496610]; RPL6 (BioGRID) [PMID 22939629]; RPS11 (BioGRID) [PMID 22939629]; RPS24 (BioGRID) [PMID 22939629]; RPS6 (BioGRID) [PMID 34079125]; RRS1 (BioGRID) [PMID 22939629]; RUNX1 (BioGRID) [PMID 28533407]; SAP18 (BioGRID) [PMID 22939629]; SCAF11 (IntAct/BioGRID) [PMID 30021884].
PSIP1 interacts with SCARNA22 (BioGRID) [PMID 22751105]; SEC23B (BioGRID) [PMID 35831314]; SEC61B (BioGRID) [PMID 32788342]; SERBP1 (BioGRID) [PMID 28695742]; SH3KBP1 (BioGRID) [PMID 19531213]; SLC7A6 (BioGRID) [PMID 35271311]; SNCA (BioGRID) [PMID 36634849]; SNRNP70 (BioGRID) [PMID 29802200]; SON (BioGRID) [PMID 22939629]; SOX2 (BioGRID) [PMID 34732716]; SP1 (BioGRID) [PMID 9885563]; SPATS2L (BioGRID) [PMID 35831314]; SQSTM1 (BioGRID) [PMID 33545068]; SRSF1 (BioGRID/HPRD) [PMID 9885563]; STAU1 (BioGRID) [PMID 30948266]; SUB1 (BioGRID) [PMID 9885563]; SUMO1 (IntAct/BioGRID) [PMID 22748127]; SUPT16H (BioGRID) [PMID 22939629]; TCF7L2 (IntAct/BioGRID) [PMID 30833792]; TERF2IP (BioGRID) [PMID 34079125]; THRAP3 (BioGRID) [PMID 22939629]; TIPARP (BioGRID) [PMID 35439318]; TKT (BioGRID) [PMID 24981860]; TMEM214 (IntAct/BioGRID) [PMID 30021884]; TOP3B (IntAct/BioGRID) [PMID 24981860].
PSIP1 interacts with TPBG (BioGRID) [PMID 22939629]; TRA2B (BioGRID) [PMID 22939629]; TRIM67 (BioGRID) [PMID 36215168]; U2AF1 (BioGRID) [PMID 22939629]; UBE2O (BioGRID) [PMID 36273042]; UFL1 (BioGRID) [PMID 32807901]; USP14 (BioGRID) [PMID 30425250]; USP7 (BioGRID) [PMID 36243803]; VIM (IntAct/BioGRID) [PMID 26496610]; WDR5 (DIP/BioGRID) [PMID 23508102, 23995757, 35831314]; WDR77 (DIP) [PMID 23995757]; XRCC6 (BioGRID) [PMID 30585729]; ZC3H18 (BioGRID) [PMID 22939629, 29298432]; ZNF330 (BioGRID) [PMID 34079125]; ZRANB1 (BioGRID) [PMID 35944360].
PSIP1 is in a complex with ASH2L (CORUM) [PMID 23508102]; DPY30 (CORUM) [PMID 23508102]; HCFC1 (CORUM) [PMID 23508102]; HCFC2 (CORUM) [PMID 23508102]; KMT2D (CORUM) [PMID 23508102]; MEN1 (CORUM) [PMID 23508102]; OGT (CORUM) [PMID 23508102]; RBBP5 (CORUM) [PMID 23508102]; WDR5 (CORUM) [PMID 23508102].